# protein localization to cytoskeleton

Organism: Mus musculus
Source: miEAA, miRPathDB GO Biological process mature

microRNAs (5):
- mmu-miR-1306-5p
- mmu-miR-16-5p
- mmu-miR-466b-5p
- mmu-miR-466c-5p
- mmu-miR-466o-5p
